Organism: Drosophila melanogaster
Source: Gene Ontology annotations
Aspect: cellular component
Evidence codes: IDA direct assay

Genes annotated directly (2):
- cher (cheerio): located in, IDA PMID:10556087
- ck (crinkled): located in, IDA PMID:25236597

GO term: female germline ring canal outer rim
An electron opaque backbone of the insect ovarian ring canal that is a part of or adjacent to the plasma membrane. The outer rim is established as the cleavage furrow is arrested, and contains F-actin, anillin, glycoproteins and at least one a protein with a high content of phosphorylated tyrosine residues.
Identifier: GO:0035182
Parent terms: is a cellular anatomical structure; part of extracellular region; part of female germline ring canal
